EMG: impaired neuromuscular transmission
Homo sapiens, DisGeNET, all sources

UMLS: C4022168
Class: Finding

Score 0.1 to 0.3 (11):
CACNA1D, CHAT, COL13A1, MYO9A, SLC18A3, SLC25A1, SNAP25, VAMP1, SLC5A7, SYT2, AGRN
